Gene list: bronchus
Species: Homo sapiens
Database: Harmonizome dataset TISSUES Experimental Tissue Protein Expression Evidence Scores
Description: Either of the two primary divisions of the trachea that lead respectively into the right and the left lung. (BRENDA Tissue and Enzyme Source Ontology, BTO_0001340)
Set type: tissue
Association: protein-tissue associations by integrating evidence from experimental studies
Measurement: association by data aggregation

Genes (226):
NPM1, TOMM20, SCGB1A1, RSPH1, FUS, NUCLEOLIN, S100A2, GCDH, PGAM4, RAMAC, IER3, RTN4, SLC25A3, PDLIM1, LAMC2, NME2, CHAMP1, RPS15A, AKAP1, TMA7, SRSF6, NDRG1, SIX1, LDHA, ELF3,
TRAP1, SRMS, RPL41, RPL36A, NUP210L, HIF1A, RPL35, RPL34, RPL39, ZNF518B, MYL6B, CD63, MDM2, CCDC39, KIF23, RPS3A, RUVBL1, RPL32, RPL30, PPP1R8, RPLP0, RPLP1, HEXIM1, TUBB6, EML6,
PGAM1, RPL27A, YWHAZ, TGFBI, ALYREF, SCAF8, S100A5, HINT1, MYO5B, ENKUR, HSPA9, HSPA5, HSP90AA1, DSTN, RPS27A, TUBA4A, PRG1, COX8A, FGFBP1, ARPC2, PPM1G, SLC25A5, RPS7, RPL10A, C1GALT1,
TPT1, GTF2I, RPL23, RPL27, RPL24, RPL28, RPS8, RPS9, RPS5, RPS6, SERBP1, ATP5PB, HNRNPA2B1, VIM, SNX22, C1orf87, RPS18, RPS19, RPS14, RPS15, RPS16, RPS11, RPS13, TENT4A, COX7A2,
TMSB4XP8, POLR2L, FAU, SF3A1, MIF, PLEKHA7, SAT1, MORF4L2, RPL19, RPL11, RPL17, RPL14, CDK9, RPS26P6, EEF2, S100A14, RPS29, RPS28, RPS21, RPS23, RPS25, RPS24, RPS26, CCDC181, KRT6A,
KIAA0753, TEKT2, TMSB4X, COX6A1, HNRNPK, S100A10, S100A11, FTH1, RACK1, RPL5, RPL4, RPL6, RPL9, RPL8, HNRNPC, HNRNPM, RPL37A, DNPEP, UGDH, SERPINB5, BACC1, LAMB3, TMC5, RPL18A, RPL17P9,
FKBP1C, ENO1, DDIT4, LPCAT1, MSMB, SNRPD2, PPA1, YBX1, FDFT1, COPS5, UBTF, MAP7, GOLGB1, HNRNPL, DCTN2, PPIB, YWHAQ, NUDC, UBA52, CALM2, HDAC2, EIF1, EEF1B2, SPINT2, DDAH2,
TXN, RAB7A, RPL35A, ANXA1, RBM8A, CHCHD2P9, EIF3L, HMGB1, PLS3, CSTB, RHOA, S100A8, LGALS1, LGALS3, ATP5MC3, MYL6, CFAP57, ANKRD45, FLOT1, TXNDC17, RPL37, RBFOX2, UQCRH, TKT, LONP1,
ME2, CAV1, G0S2, H2AZ1, KRT5, LMNA, ATP5F1A, H3-5, CLIC1, B2M, ZC3H18, ATP5F1B, ATP5F1E, KRT17, RBKS, H3-4, UBC, UBB, ANXA8L1, NAE1, MYL12A, TMSB10, KARS1, KRT19, KRT14,
CSTA
